PMC9780212-42003 2022 4349 MOESM4 ESM.xlsx-Total Minus Surf SF-sEVs up-Gene Name
Homo sapiens, Enrichr library Rummagene signatures

Study: PMC9780212
Set type: gene sets mined from supplementary tables of open-access papers
Resource: https://rummagene.com/

Labelled up (1489):
UAP1L1, PGM1, OCRL, FCGBP, RAB25, RUVBL1, NIBAN2, AOX1, PPL, KIF5B, PTPN3, CANT1, RAB14, A2M, EXOC8, TMEFF2, DDAH2, NPNT, UBC, STXBP2, PRSS8, SGTA, UCHL5, RAB5B, SLC39A2,
ALDH7A1, LRRC37A, CDC50A, S100A11, BZW1, H3-3A, EIF4H, TXNL1, ATP6V1B2, PFKL, SNX1, MYADM, PATE3, GGTLC3, ATG4B, PSG3, UBR4, VTN, WFDC8, CD9, LRBA, UBA3, NAGK, ANXA5, KRAS,
FKBP1C, GPI, AFDN, SUGT1, CAPN2, CEACAM7, CRIP2, PRMT5, PSMB1, GMPPA, PLA2G7, NARS1, COPB1, GSTT2B, EIF2B1, EPHX2, KLC2, GGTLC2, TIMP3, PSMB4, ST13, CERT1, CKAP5, STK39, ATXN10,
MAN2C1, GLRX3, PLEKHB2, GPC1, VPS4A, SLC15A1, ARF5, EXOC3, MPST, ATP13A4, LASP1, SPINT1, CPZ, ZC3HAV1, SPART, EIF3C, SLC44A2, LRRC37A3, MRI1, PROM1, GNAI3, SYT1, PPIB, MAMDC2, MMP2,
GPS1, ACR, RPS3A, MYO5C, UGDH, UCHL1, SHTN1, PPIA, RPS8, HAGH, SLC3A2, NUDT2, APP, DHRS7, PSMD12, SEMA3F, STX12, CDC50B, SCARB2, MAGED2, PPME1, ISOC1, APCS, ITCH, PDCD6IP,
PPP2R1A, PPA2, VAT1, UBA1, LAMB2, BASP1, NT5DC1, RAB1A, HNRNPK, CD151, GRK2, ATP8B1, STAT6, GNMT, ELP2, H2AZ1, SNAP23, MYO3B, GLIPR2, BPNT1, TRPM8, EPS8, HEXB, GSTT2, GAA,
GART, GPRC5C, FGG, AP1B1, GSDMD, CLIC4, HINT1, UBE2Z, EPPK1, CCS, EFHD2, PPP2R5D, PFN2, MAPRE1, MAPK3, DCPH1, HNMT, ARFGEF2, BAG2, FBLN2, NHERF1, SDCBP, LPL, PRKAA1, ADSL,
LRRC47, CNP, PLA2G2A, MYH10, SKIC3, RAN, UBA6, TTC38, ATP2B1, ILK, TLN1, CALR, RPS6KA1, DYNC1LI1, SLC31A1, EML2, NSF, GDI2, RPS10, RNF103-CHMP3, PRPS2, CLDN3, CD63, CLIC3, APPL1,
GALK2, GYS1, PTPN23, KIF2A, YWHAG, PSMA7, ACTN4, SLC44A1, KLC4, CAND1, FKBP1A, ATP6AP1, KIF13B, MPDZ, RAB8B, CDK13, ACOT2, HOOK1, CYBRD1, SLC7A2, LDHB, S100A8, PIK3R1, PSMA1, ALPL,
SCPEP1, GPRC5B, AMBP, SYT7, ALAD, RPS27, TNPO2, NAMPT, NIT2, PSMD6, SLK, SOD3, AZGP1, TARS1, AQP5, GGT1, NIBAN1, TMC5, SLAIN2, ANKFY1, DNPH1, HDLBP, TMEM150C, TNFSF10, PGAM4,
ATP1A1, AKAP4, NEDD4L, TPI1, LRRC57, RPL6, GSN, TMED7, LAMP2, CAB39L, NHLRC2, PTGES3, CADPS2, PURA, EZR, CD38, HSP90AB3P, USP5, GGT2P, WARS1, CHMP4B, NPDC1, UBE2N, CRKL, SNF8,
EXOC1, EFR3A, DCXR, RAB5A, PSMA5, ABCF3, RALB, ACE, PLS3, SPTAN1, SEC13, RAP1GAP, ALDH1A1, FOLH1, UBE2O, PPP2R2A, TRAFD1, PTGES3L-AARSD1, AHNAK, PSMD4, EPS8L1, SERINC1, GNL1, OSTF1, DNAJA1,
ARPIN, EPRS1, PSG1, HBB, ANXA4, CSNK2B, SLC44A4, SMPD1, STXBP1, PGC, GLRX, FANCB, RANBP1, UBE2D3, AP1M2, NEFH, RIC8A, ACSBG2, MARCKS, TBC1D10A, PRKD1, KIF1A, PATJ, ABI1, SH3GL2,
TGM4, CDC37, SLC30A4, CLIC1, SLC1A1, DDX1, ENTPD2, RPSA2, MADD, GSTA1, WFDC9, TTYH3, RPS2, GOT1, PTGR1, EPS8L2, COPS5, CASP7, RAB3A, ARCN1, PSG8, SCAMP1, MSN, BAIAP2L1, PREP,
SMPDL3B, WBP2, PDIA3, EIF4G1, IQGAP1, ORM2, MROH1, PSMA3, PSMD14, CHMP5, QPCT, CHMP6, ARAF, NIT1, GALK1, MAP2K2, TUBB, PRDX4, RAB6A, ATP8A1, SCAMP2, SH3BGRL, UBE2K, WASF2, EIF5A,
ACRBP, DRG2, RPLP2, GNE, AIMP2, HYOU1, PLOD1, DYNC1H1, KRT10, PGK2, TPD52, LGALS3, TOM1L2, ATP11B, PTRHD1, YWHAZ, BROX, APRT, ARF4, ALDH9A1, PSME2, TWF1, NT5C2, VASP, MINDY2,
APOA4, CEACAM5, VPS36, DYNC1LI2, PABPC3, QDPR, RNPEP, MUC6, GSR, GIPC1, RAC1, PSMC5, GP2, UBE2NL, EEF2, GAPDH, ARFGAP3, DENND3, PTPRF, HUWE1, VAMP2, DDB1, ANPEP, YARS1, EEF1B2,
MAP2K4, SMS, MAPK1, LTF, IFITM2, DBNL, DARS1, PLAA, CORO1B, PGM3, SLC36A1, RABEP2, TTC3, RACK1, COPS6, SLC52A3, GCN1, RPL30, XPNPEP1, GLB1, CACHD1, ADH5, TCP1, PRKACB, ADAM7,
P2RX4, RNASE4, GRHPR, LCP1, OXSR1, TMC4, LAP3, DDT, GLOD4, PTPN11, RPLP1, OSBPL2, XPO1, OSBP, CLTC, BCAS1, C3, ARPC4, AP2A2, NANS, OPLAH, AARS1, DNM2, RPS12, RAP2B,
ARL3, RBBP9, MIF, PFKP, TBC1D9B, LYPLA2, AKAP10, MAP2K1, PRDX6, MAT2A, SNX6, CSNK2A3, CAT, CAPZB, CCT4, USP7, LPAR3, ZFAND2B, ELMO3, ARRDC1, GNPNAT1, TMED7-TICAM2, RPS6KA3, PA2G4, RAB1C,
LYPLA1, NDRG1, PSMB5, PPP1R7, GNAQ, MON2, PDCD6, LTA4H, RPS9, BSPRY, DYNLL2, ANO7, ACTBL2, RUFY1, CRYL1, PDCD10, ALOX15B, CSDE1, STAM2, BSG, TSPAN8, CHMP2A, DNAJB1, METAP1, PPCS,
KIF5C, HSPB1, TSG101, HLCS, NAPA, DDAH1, FBXL8, SERPINA1, SLC16A1, STAMBP, ATP6V0D1, HGS, PKM, ELOC, ERGIC1, NME1, CC2D1B, ARHGAP6, BLVRA, RPSA, STAT3, CAP1, BAG6, TMCO4, CSNK1A1,
PPP3CA, CBR1, SH3BGRL3, RAB11B, PRKCSH, PSMD3, CPM, GSTP1, APOE, PALS1, BANF1, IDH1, THBS4, PHKB, RPS11, PRPS1L1, CAPZA2, PIP4K2C, RPL4, AKAP12, PSMB6, ARL8B, EEF1G, CIAO3, LDHA,
BPIFB1, CTTN, SLC22A23, CES5A, DNAJA2, AP2B1, AP3D1, ARL8A, PAFAH1B2, NUDCD2, TPT1, SKIC2, CCT8, EIF2S3B, ACLY, PGLS, ATP6V1C1, EIF3A, RPS20, HPRT1, CLU, EIF3D, SPPL2A, WASHC2C, TKFC,
HTATIP2, IARS1, GLO1, MYO1B, MYL12B, GBF1, NAXE, TUBA1A, VPS25, TRAPPC3, LRATD2, RAB11FIP1, EFEMP1, TTR, RP2, HSPA8, MDH1, MPI, COPS3, RAB6D, CPPED1, PLOD3, RDX, SYTL3, ST13P4,
GSTA2, EXOC6, HEXA, ANXA3, RABL6, SNX9, TFG, PSEN1, CRYZ, MVP, HPX, STARD10, PCYT2, CEACAM6, AHSG, RPS16, KARS1, GET3, PSMC4, MYO6, RPS15A, ACO1, YKT6, LMAN1, ARRB1,
NDRG2, TSPAN9, MYLK, FOLH1B, TMEM63A, SI, DPYSL3, PGM2, GSTA3, RPL18A, SYTL4, PCBP2, MDK, PLSCR1, HSPH1, CHMP3, EIF6, DYNC1I2, GSTA5, PSG6, GNPDA1, ANXA2P2, ATIC, CHID1, GNAS,
PODXL, TOLLIP, PEF1, ATP6AP2, DDTL, ATP6V1H, AKR7A3, HINT3, ADSS2, ANXA6, CALM2, VPS37C, CST3, TPP2, AKR1B1, SH3GLB2, CCT5, TJP2, PAICS, ATG5, FBXL20, PITHD1, COPB2, AP2S1, UBL3,
COPA, FABP5P3, SLC35F2, PRKCD, PGK1, VPS4B, NIF3L1, NEDD4, MYH14, SLC34A2, TPP1, LRRC37B, MARCKSL1, AP2M1, GNA11, SERPINB6, RPL10A, MYO5A, STX3, USP9X, NRBP1, SLC5A8, SH3BGRL2, RPL18, MYL6,
FGA, GAMT, APOA1, GSS, PRELP, LYPLAL1, CAMK1, PYGL, DOP1B, RAB7A, SOD1, RHPN2P1, VPS26A, NRAS, AACS, CD47, CARS1, ABHD17B, YWHAQ, NUDC, DEFA5, RPS4X, ARPC3, CACNA2D1, PSMA2,
IPO7, SORD, GNAI2, TTC39A, FAM177A1, SCFD1, AKR7A2, RAP1BL, ABRAXAS2, ACTR3, RAB4A, APOA2, CPNE3, HID1, PARK7, AKR1A1, HPR, FDPS, SLC5A12, TBCA, PRRT1B, PDE11A, TGFBR3, FASN, UBA5,
RTCB, MLPH, SIL1, TIMP1, ABCE1, CHMP1B, SYNGR2, APOD, MSMB, SLC11A2, CCT3, PITPNB, MSRA, TMBIM1, HSPA13, SLC2A14, HDHD2, NCKAP1, OTUB1, AP3B1, FSTL1, PICK1, ITM2B, VTA1, SEMG1,
AKAP7, THOP1, EIF3B, MYLK3, KRT2, RAD23B, GSTO1, CPE, ESD, CMPK1, YWHAE, DEFB105B, RAB15, STEAP2, TXNDC16, RASEF, SEMG2, ACSL1, THSD4, PSMB2, SFN, EIF4A2, PTPA, GMPR, PDCD4,
SEC31A, RARS1, LRRFIP1, GRB2, NPR3, VPS29, STXBP5, NCSTN, AP2A1, IPO9, ENTPD3, RAB2B, TUBB4B, PEPD, FLII, PPP1CB, RHOA, HMGCS1, RAP2C, SLC26A2, AHSA1, UAP1, COPS4, LIN7C, PACSIN2,
CD36, ATP6V1G1, SWAP70, ARHGAP1, RAB5C, RELA, CHMP1A, COPG1, EXOC2, RPL7A, CSNK2A2, PRKAR2A, APPL2, PSG4, COMT, SELENBP1, COASY, NBEAL1, ARPC1B, ARL1, PPP6R3, RHEB, CASP6, GNG4, PAK2,
PRUNE2, IMPA1, HSPA4, CRK, PAFAH1B1, PPP2CA, VPS37B, TPM4, GSTM1, EIF3L, UBE2L5, AHCY, RPL12, PPIL3, PPP1CC, GNAI1, PACSIN3, TWF2, MYL12A, ADAM10, PSMA6, PANK4, PCBD1, CLTA, PRDX2,
PFDN2, SKP1, A1BG, NRDC, YWHAH, SYPL1, MUC15, SLC2A3, IDE, TAOK3, KCNK6, KIAA0513, CNDP2, MMS19, PRDX5, CDK5, PFN1, GPX1, IFITM1, PSMA4, ACP1, GSTM5, GFUS, HBD, CRISP1,
CPNE1, EIF2S2, PTP4A2, MYH9, FABP5, NAPG, RPS3, DDX19B, MTHFD1, TKT, RAP1GDS1, IFITM3, EIF3E, AGL, HSPA4L, LPP, HP, HSP90AB1, HGD, AP1G1, NAT2, RAB27B, ITFG1, FLNB, DEFB129,
PSME1, GNB1, PSMC1, STAT1, SLC2A5, TXN, ARPC2, ECM1, B2M, AGRN, PNP, LRSAM1, NHERF2, LAMC1, MYO1D, PPM1H, PSMD11, RABGGTA, MUC5B, ACTR1A, AFM, CANX, PSG9, GNG5, MVB12B,
GFPT1, KRT1, LIPG, HSP90B1, KIF3A, TMPRSS2, ANXA1, NUDT4, DDI2, RPS13, SLC26A3, NAPRT, UMAD1, PSMD13, P4HB, EIF2S1, GALE, MYO1E, ALDH1A3, TMED10, CAPN1, G6PD, EXOC5, PCBP1, GSTT1,
TRADD, NSFL1C, CEACAM1, CFL1, CYFIP1, RPL13, DNPEP, GNG5B, GCLC, ROCK1, PATE4, SPINT3, FTH1, TTLL12, AARSD1, STIP1, LGMN, KPNB1, CAMK2D, HK1, RAB22A, HSPA5, ARPC1A, ATP6V1E1, AK1,
ARHGEF16, PPM1A, PMVK, TC2N, ZG16B, CUL1, WASHC5, ADAM9, HEBP2, RTCA, COPS2, DDX3Y, PSMD7, PRDX1, DSTN, SLC5A1, HSP90B2P, UNC13B, GSPT1, RHOC, CAPZA1, LIPI, YES1, PEBP1, AGRP,
TAGLN2, CCT7, LRRC37A2, OSBPL9, SLC5A6, EEF1A1P5, ALDOC, TALDO1, RAB23, DEFB126, EDIL3, SCARB1, PAK4, ENPP3, TSTD1, CYB561, IRF6, SPR, SERINC3, PM20D2, PSAT1, LSS, NT5E, MVK, GALC,
SERPINB5, DNAJC13, AKR7L, TECPR1, PYGB, WASHC2A, EPS15, GPD1L, RAB13, TUBA1B, GNG10, SPTBN1, FKBP4, SNX5, SLC18A2, TOM1L1, KIF5A, PEA15, MPO, ANXA11, GAS6, GCNT2, NOL3, DPP4, PSMC3,
PRXL2B, WFDC2, SLC7A4, TMED2, PROM2, SLPI, ACAT2, ANXA2, VWA1, DIAPH1, H2BC13, PSMD2, FBP1, NDRG3, INPP5A, UBQLN2, CCNY, LSR, PSG7, STOM, USO1, VPS13C, DUOX1, H2BC1, KRT18,
PRKAR2B, PTPRS, PITPNA, VCP, TSN, COTL1, SERINC2, RAB18, GLA, RUVBL2, BOLA2, UBE2V2, S100A9, TF, UGP2, MEAK7, USP14, SND1, ERP44, ASXL1, ABHD14B, TBC1D4, PTTG1IP, PABPC1, LANCL2,
BOLA2B, RHPN2, CAMKK2, HSP90AA4P, MYO1C, MGAM, GLTP, EEF1A1, PSMC6, RABEP1, EEF1A2, PI4KA, SHMT1, NUCB1, UBE2L3, LAMP1, ITLN2, SPAG9, DCTN2, GNB2, CRACR2A, PMM2, SLC15A2, PLPP1, PIK3CB,
CRYAB, TUBA4A, PGAP6, FAM114A1, RAP1B, EEF2K, HSPA1B, SMIM24, PSMD1, GALM, FKBP5, GOLPH3, CD46, FLOT1, RAB1B, RAB8A, SPON2, RPL15, GANAB, ACP3, CDC42, GCA, PTPN6, NHSL3, ASRGL1,
MTPN, PRKAR1A, FLOT2, LGALS3BP, PPP6C, UBXN6, CD55, ATP6V0A1, VPS28, ADGRG2, PDXK, RPL19, SLC22A3, SRC, TUBA1C, GBE1, WDR7, ALB, GPX4, SPINK2, CHMP4BP1, NUTF2, ELAPOR1, WASHC4, DNAJC5,
ETF1, MFGE8, RAB2A, RAB43, CD59, SRI, HOMER2, OLFM4, AP1S1, CAPG, TMED9, EIF2S3, RPL28, HSPA2, IQGAP2, HEBP1, NPEPPS, NAP1L4, TSPAN14, PDLIM5, H3-5, RHOG, VCL, BACE2, AQP2,
HRNR, ABHD17C, VAMP8, TYMP, PSMB3, GNA13, PLA1A, DNAJC7, PTPRJ, ARF3, CAPN5, ABCG2, CCT6A, RABGAP1, PRPSAP2, CSE1L, CIB1, SEC14L2, RAB10, XPO7, MYOF, CAST, MYO5B, RFFL, LANCL1,
DNAJA4, CD82, DNAJB2, CRABP2, RAB29, MINK1, USP9Y, PGAM1, CSRP1, DENR, GDI1, STEAP4, MVD, NEDD8, EIF3M, RPL3, PSMD8, RRAS, SYTL1, PRKG2, EHD4, PLIN3, FNTA, ENOPH1, ANO6,
CPNE4, PSAP, RPN1, RAB3D, DEFB105A, TGM2, NEU1, GPC4, SULT2B1, BLVRB, CBR3, POLQ, PATE2, EHD1, YWHAB, EXOC7, NUBP2, STK24, ORM1, TPT1P8, IST1, TNPO1, LAMA5, SLC6A14, FAM168B,
IPO5, TSPAN6, PPP1CA, ARHGDIA, OLA1, ACSS2, PPM1B, CSNK2A1, RAB6C, PCLO, MT1X, GGT3P, DPEP3, ALDOA, NAT1, RDH11, CD81, DMXL1, ENO1, RAP1A, COL18A1, COPZ1, C1RL, KLK1, NLRP5,
NAP1L1, ITLN1, YBX1, PSMC2, EIF5AL1, DCTN1, CTNNB1, RNH1, LMAN2, MME, PRKCI, ARF6, RAB3B, OAS2, KRT9, CAB39, RAB21, CD177, RO60, TACC2, SEMA3C, SGSM2, JPT2, AHCYL1, APH1A,
ARFGEF3, MAPK9, UCHL3, BTD, TOM1, GGTLC1, CUL3, SCRN2, TXNDC17, RPL7, CRYM, GSTM3, SETD7, PTER, ACTC1, MVB12A, AOC1, DBI, MAT2B, GSTM2, ACTB, CAMP, FN1, LYN, SACS,
MANBA, MT2A, COPE, STK38L, KLC1, AKT1, PIP, ACTN1, CMBL, CSTB, RAB35, EIF3CL, RPS18, PHPT1, PSCA, SBDS, PAFAH1B3, SLC1A5, MTAP, PGD, SYNCRIP, SCRN1, ST13P5, CKB, SLC5A9,
GMPPB, ATP6V0C, ANXA7, CAPNS1, GNG12, PCMT1, FNBP1L, NPC2, ATP6V1A, PRKACA, SGSM3, TSPAN1, EXOC4, PHGDH, CD2AP, WDR1, PDE9A, RRAS2, DPP3, PSMD10, CRB3, TPMT, EIF3H, UNC45A, CA4,
DDX19A, VPS35, PHYHD1, TRIM25, CCT2, GNAO1, PEX19, BAIAP2, EIF4A1, PSMD5, PPA1, PRPS1, GMDS, RCAN3, NUCB2, KRT8, GOLGA7, DNM1L, MCTS1, APEH, ACTR2, RAB27A, SERPINA5, PATE1, ACOT1,
SERINC5, CRTAC1, CDH1, PTGR2, FGB, PPT1, DSP, AP1G2, LDHC, UEVLD, HSP90AA1, SVIP, ATP9A, CUL4A
